OCRIPLASMIN
Homo sapiens, Harmonizome dataset DGIdb Drug Targets 2026

Link: https://dgidb.org/results?searchType=drug&searchTerms=OCRIPLASMIN
Set type: drug
Association: protein-drug associations by data aggregation and curation
Measurement: association by data aggregation

Genes (38):
LAMC2 LAMC1 LAMC3 LAMA1 LAMA2 LAMA3 LAMA4 LAMA5 LAMB4 LAMB2 LAMB1 COL4A6 COL4A5 COL4A3 COL4A1 COL6A6 COL3A1 COL15A1 COL24A1 COL6A2 COL6A5 COL27A1 LAMB3 COL28A1 COL6A1
COL11A1 COL11A2 COL5A2 COL5A3 COL5A1 COL4A4 COL2A1 COL4A2 COL6A3 FN1 COL1A1 COL1A2 COL18A1
